# D-xylose metabolic process

Organism: Bos taurus
Source: Gene Ontology annotations
Aspect: biological process
Evidence codes: IEA electronic annotation

The chemical reactions and pathways involving D-xylose, a naturally occurring plant polysaccharide.

Genes annotated directly (3):
- LOC617301 (UDP-glucuronic acid decarboxylase 1-like): involved in, IEA
- UXS1 (UDP-glucuronate decarboxylase 1): involved in, IEA
- XYLB (xylulokinase): involved in, IEA

Further genes annotated to more specific terms (1):
- DHDH (dihydrodiol dehydrogenase)

Identifier: GO:0042732
Synonyms: D-xylose metabolism
Parent terms: is a pentose metabolic process
Child terms with annotated genes: D-xylose catabolic process (1)
